Organism: Homo sapiens
Source: Harmonizome dataset GeneRIF Biological Term Annotations
Set type: biological term
Association: gene-biological term associations from literature-supported statements describing functions of genes
Measurement: association by literature curation

Genes (15):
HAND2-AS1, HAND2, DDAH2, NUDT2, SLC4A1, HSPB1, PRKN, INS, GRN, AGER, SERPINF1, DRD1, SLC17A7, AKT2, DDAH1

Gene list: asymmetrical
